Organism: Homo sapiens
Source: Enrichr library GO Biological Process 2026
Set type: genes annotated to a Gene Ontology biological process
Resource: http://www.geneontology.org/

Genes (9):
- PIP4K2C (phosphatidylinositol-5-phosphate 4-kinase type 2 gamma)
- PITPNM2 (phosphatidylinositol transfer protein membrane associated 2)
- VAPB (VAMP associated protein B and C)
- PIP4K2B (phosphatidylinositol-5-phosphate 4-kinase type 2 beta)
- SYNJ1 (synaptojanin 1)
- PITPNC1 (phosphatidylinositol transfer protein cytoplasmic 1)
- PITPNM1 (phosphatidylinositol transfer protein membrane associated 1)
- TIPE3 (TNF alpha induced protein 8 like 3)
- PIP4K2A (phosphatidylinositol-5-phosphate 4-kinase type 2 alpha)

Gene set: 1-phosphatidyl-1D-myo-inositol 4,5-Bisphosphate Metabolic Process (GO:1902633)
